Organism: Drosophila melanogaster
Source: Gene Ontology annotations
Aspect: biological process
Evidence codes: IBA biological aspect of ancestor; IMP mutant phenotype

Genes annotated directly (2):
- Fsn (F-box synaptic protein): involved in, IBA
- Mical (Molecule interacting with CasL): involved in, IMP PMID:24212093

GO term: synapse assembly involved in innervation
The assembly of a synapse within a target tissue in which a nerve is invading.
Identifier: GO:0060386
Synonyms: synapse biogenesis involved in innervation; synaptogenesis involved in innervation
Parent terms: is a synapse assembly; part of innervation
